GO term: nuclear export signal receptor activity
Species: Gallus gallus
Database: Gene Ontology annotations
Description: Combining with a nuclear export signal (NES) on a cargo to be transported, to mediate transport of a the cargo through the nuclear pore, from the nuclear lumen to the cytoplasm. The cargo can be either a RNA or a protein.
Identifier: GO:0005049
Synonyms: NES receptor
Parent terms: is a nucleocytoplasmic carrier activity
Aspect: molecular function
Evidence codes: IBA biological aspect of ancestor; IEA electronic annotation

Genes annotated directly: enables, IEA; IBA (4):
- XPO5 (exportin 5)
- XPO1 (exportin 1)
- XPO7 (exportin 7)
- XPO4 (exportin 4)

Genes annotated directly: enables, IBA (4):
- IPO13 (importin 13)
- A0A8V0X293
- NUP42 (nucleoporin 42)
- TNPO3 (transportin 3)

Genes annotated directly: enables, IEA (5):
A0A8V0Y5H4, CALR, EIF4ENIF1, NUP214, XPO6
